PMC7677583 F1
Homo sapiens, Enrichr library PFOCR Pathways 2023

Study: PMC7677583
Set type: genes read from a pathway figure of a published paper
Resource: https://pfocr.wikipathways.org/

Genes (11):
IL4R, JAK2, IL7R, JAK3, IL6R, JAK1, GHR, IL21R, TYK2, PRLR, IL9R
